Organism: Macaca mulatta
Source: Gene Ontology annotations
Aspect: cellular component
Further genes annotated only to more specific terms: 1450
Evidence codes: IBA biological aspect of ancestor; IEA electronic annotation; ISS sequence or structural similarity

Genes annotated directly (10):
- CCDC198 (coiled-coil domain containing 198): part of, IEA
- CMTM3 (CKLF like MARVEL transmembrane domain containing 3): is active in, IBA | part of, IEA
- ELAVL1 (ELAV like RNA binding protein 1): is active in, IEA
- HAS2 (hyaluronan synthase 2): part of, IEA
- HYAL1 (hyaluronidase 1): is active in, IBA | located in, IEA; ISS
- HYAL2 (hyaluronidase 2): is active in, IBA | located in, IEA; ISS
- MLC1 (modulator of VRAC current 1): is active in, IBA | located in, IEA; ISS
- RHCG (Rh family C glycoprotein): located in, ISS
- STARD4 (StAR related lipid transfer domain containing 4): part of, IEA
- TRAF3IP2 (TRAF3 interacting protein 2): is active in, IEA

Genes annotated directly: located in, IEA (216):
SPATA1 AP2A2 CALY RP2 BICD1 BICD2 MAN1A1 DSC2 ARCN1 EEA1 ARRDC1 SNX8 MPEG1 ERBB2 MIB1 PIGT MYOF C16H17orf75 SNX17 AOAH MARVELD3 RAB17 ABCA4 UVRAG MYO1C
ARHGEF2 SPAST ITGA5 PTPN23 IST1 DNAJC27 ATP2C2 PDPN ITCH AQP2 WIPF1 ABCG4 VIPAS39 LNPEP USP14 SLC11A2 CLVS2 WDR72 AP2B1 SNAPIN HOGA1 BTK ENPEP BECN1 TBC1D14
DVL2 LRRK2 FGFR1 RAB29 TBC1D23 GAD2 RAB6A SPG11 JMY TRPM7 STX11 PRSS12 AXIN1 SLC17A5 BLOC1S6 PKN1 DLL1 SLC39A4 ATP7A VAMP7 TBC1D7 VPS45 VGF DMTN ACSBG1
IER3IP1 RAB11FIP4 NOSTRIN VPS33A CLCN3 MMP14 STOML1 PRDX5 CTSZ NOTCH1 CAPG SH3TC2 SLC30A8 SYTL2 RAB11A PIKFYVE CCDC88A WDR11 SGK3 SLA2 TH NKD2 NRSN1 DVL1 TAOK2
CLN3 ANKRD27 HCRT MYOC RINL PSMC5 RAB9A RHOD IFT20 LDLR TTC5 OPTN MAN1B1 ARRB2 ADD2 SNX1 RAB32 PGAP3 ANP32E RAB25 SOCS1 RAB38 MME SGSM2 SORT1
GIPC1 PDE6D TGFA DPP7 RABEP1 GCH1 SNX30 SIGMAR1 PSEN1 SNX7 RNASE6 ATM ANKRD9 CST7 CXCR4 SNX2 SLC39A2 RAD51D TBC1D2B TFRC AZIN2 MYO6 ADGRF5 RAB9B RAB23
SPRED2 MARCHF2 VMA22 CADPS2 RAB6B UQCC1 RAB11FIP1 RHOF KDR MAPK8IP3 TF TEPSIN KCNQ1 FLRT1 SLC9A6 BACE1 MPDZ RIN3 CORO7 GRM4 FGFR2 CBY2 PRF1 HPS1 APPL1
PRSS16 KIF21B AP1B1 ADAMTS1 KIF16B PDGFRB TBC1D12 LGALS8 APPL2 SLC30A9 SNX5 SNX6 KCNK1 HYAL3 ARRDC2 TFR2 VPS11 FCHSD1 COPE LAPTM5 PKD2L1 TBC1D2 WLS ECPAS HFE
SNAP23 ANXA13 RAB13 TMEM35A VPS29 TRAF7 LRP6 SGSM1 OPRL1 NEU1 IL15RA BDNF CD93 APOA1 PI4K2A STX12

Genes annotated directly: is active in, IBA | located in, IEA (17):
MALL, NUMB, AGFG1, SNX9, FAM91A1, AMOTL1, HPS4, TMEM198, CAV2, A0A5F7ZUN3, N4BP3, OCLN, AMOT, SLC30A7, SNX33, RUSC2, MARVELD2

Genes annotated directly: located in, IEA | is active in, IBA (8):
- ARRB1 (arrestin beta 1)
- FLOT1 (flotillin 1)
- FNBP1L (formin binding protein 1 like)
- HTT (huntingtin)
- KIAA0319L (KIAA0319 like)
- RAC1 (Rac family small GTPase 1)
- SNX18 (sorting nexin 18)
- USP6NL (USP6 N-terminal like)

Genes annotated directly: is active in, IBA (34):
A0A1D5RJU6, A0A5F8A3D7, AGFG2, ALS2CL, CAV1, CD164, DENND3, DENND4A, DENND4B, DENND4C, DYSF, GBP3, GBP6, GBP7, HYAL4, KIAA0319, KIF1B, LOC716527, MAL2, OCEL1, PLD1, PLD2, RAC2, RAC3, RHOBTB1,
RHOBTB2, RHOG, RNF157, RUSC1, SLC30A5, STXBP4, TMEM123, TRAK1, TRAK2

Genes annotated directly: colocalizes with, IEA (4):
ATP7B, EMP2, FES, SPRED1

Genes annotated directly: located in, IEA; ISS (4):
- APP (amyloid beta precursor protein)
- C5AR1 (complement C5a receptor 1)
- HTR2A (5-hydroxytryptamine receptor 2A)
- SOD1 (superoxide dismutase 1)

GO term: cytoplasmic vesicle
A vesicle found in the cytoplasm of a cell.
Identifier: GO:0031410
Parent terms: is a intracellular vesicle; part of cytoplasm
Child terms with annotated genes: GARP complex (5); endosome (894); Golgi-associated vesicle (71); transport vesicle (325); coated vesicle (243); endocytic vesicle (202); cytoplasmic vesicle membrane (840); chitosome (20); pigment granule (76); cytoplasmic vesicle lumen (24); sperm cytoplasmic droplet (3); mitochondrion-derived vesicle (2); secretory vesicle (463); endosomal intralumenal vesicle (7); granular vesicle (1)
